Gene-disease associations from all sources, text mining included, DisGeNET
Organism: Homo sapiens

Growth retardation, pre- and postnatal: FANCA, FANCC, FANCG
Guanidinoacetate methyltransferase deficiency: GAMT, GATM, SLC6A8
Gurrieri Sammito Bellussi syndrome: ATR
Gustatory lacrimation: EYA1, SIX1
Gynandroblastoma: DICER1, FOXL2, AKT1
H/O: depression: ACE, TGFB1
HAIM-MUNK SYNDROME: CTSC
HAIR MORPHOLOGY 1: EDAR
HANGOVER, SUSCEPTIBILITY TO (finding): ALDH2
HAREL-YOON SYNDROME: ATAD3A
HB NIIGATA: HBB
HEARING LOSS, CISPLATIN-INDUCED, SUSCEPTIBILITY TO: ACYP2, COMT, TPMT
HEART AND BRAIN MALFORMATION SYNDROME: SMG9
HEART DEFECTS, CONGENITAL, AND OTHER CONGENITAL ANOMALIES: GATA6
HEART DISPLACEMENT: PTPN11
HEART PROBLEM: CRP
HEIMLER SYNDROME 1: PEX1
HEIMLER SYNDROME 2: PEX6
HELICOBACTER PYLORI INFECTION, SUSCEPTIBILITY TO: PTPRZ1
HELIX SYNDROME: CLDN10
HEM dysplasia: LBR, FDFT1, TM7SF2
HEMANGIOMA, CAPILLARY INFANTILE, SOMATIC: FLT4, KDR
HEMOCHROMATOSIS, JUVENILE, DIGENIC: HFE
HEMOCHROMATOSIS, TYPE 2A: HJV
HEMOCHROMATOSIS, TYPE 2B: HAMP
HEMOCHROMATOSIS, TYPE 3: TFR2, HFE, HAMP
HEMOCHROMATOSIS, TYPE 4: SLC40A1, HAMP, HFE, TFR2
HEMOGLOBIN AUBENAS PHENOTYPE: HBB
HEMOGLOBIN C PHENOTYPE: HBB
HEMOGLOBIN EVANSTON PHENOTYPE: HBA1
HEMOGLOBIN GAMBARA PHENOTYPE: HBB
HEMOGLOBIN H DISEASE, NONDELETIONAL: HBA1, HBA2
HEMOGLOBIN H HYDROPS FETALIS SYNDROME: HBA1, HBA2, HBZ
HEMOGLOBIN HOUSTON PHENOTYPE: HBB
HEMOGLOBIN M (RADOM) METHEMOGLOBINEMIA, BETA TYPE: HBB
HEMOGLOBIN SAINT ETIENNE PHENOTYPE: HBB
HEMOGLOBIN TUBINGEN PHENOTYPE: HBB
HEMOLYTIC ANEMIA, CONGENITAL, X-LINKED: ATP11C
HEMOLYTIC ANEMIA, NONSPHEROCYTIC, AND NEUROLOGIC DEFICITS, DUE TO GLUCOSE PHOSPHATE ISOMERASE DEFICIENCY: GPI
HEMOLYTIC ANEMIA, NONSPHEROCYTIC, DUE TO GLUCOSE PHOSPHATE ISOMERASE DEFICIENCY: GPI
